Disease: Pfeiffer syndrome
Species: Homo sapiens
Database: Alliance of Genome Resources disease annotations
Description: An acrocephalosyndactylia that has material basis in mutations in the FGFR1 and FGFR2 gene which results in premature fusion located in skull.
Identifier: DOID:14705
Synonyms: acrocephalosyndactylia type V; acrocephalosyndactyly, type 5; acrocephalosyndactyly, type V; ACS5; ACS V; Noack syndrome
Parent terms: is a autosomal dominant disease; is a acrocephalosyndactylia
Evidence codes: IAGP association of genotype and phenotype; IEA electronic annotation

Associated genes (2):
- FGFR2 (fibroblast growth factor receptor 2): implicated, IAGP; IAGP PMID:33074973; IAGP PMID:7795583 | implicated via orthology, IEA based on Fgfr2 (Mmu)
- FGFR1 (fibroblast growth factor receptor 1): implicated via orthology, IEA based on Fgfr1 (Mmu) | implicated, IAGP
